oleate biosynthesis
Homo sapiens, HumanCyc, ConsensusPathDB

Genes (8):
ACOT1, ACOT2, ACOT4, FADS1, FADS2, FADS6, SCD, SCD5
